Organism: Mus musculus
Source: Mouse Genome Informatics, Mammalian Phenotype annotations of single-gene genotypes

Genes whose perturbation gives this phenotype (3):
- Dot1l (DOT1 like histone lysine methyltransferase): Dot1l<tm1.1Tche>/Dot1l<tm1.1Tche> PMID:18787701
- Pif1 (PIF1 5'-to-3' DNA helicase): Pif1<tm1Leah>/Pif1<tm1Leah> PMID:17130244
- Pinx1 (PIN2/TERF1 interacting, telomerase inhibitor 1): Pinx1<tm1.1Kplu>/Pinx1<+> PMID:21436583

Phenotype: increased telomere length
increase in the average length of the terminal repetitive DNA section of a chromosome that is involved in chromosomal replication and senescence and protects the end of the chromosome from deterioration; normal length is a few hundred base pairs
Identifier: MP:0030928
Synonyms: elongated telomeres; telomere elongation
Parent terms: is a abnormal telomere length
